Organism: Homo sapiens
Source: Harmonizome dataset PFOCR Pathway Figure Associations 2024
Set type: pathway
Association: protein-pathway associations extracted from figures in published literature
Measurement: association by literature curation

Genes (11):
DEPTOR IRS1 MLST8 MTOR PDK1 PTEN RHEB RICTOR TSC1 TSC2 ULK1

Set: PMC10308769__F1
First reported double drug–drug interaction in a cancer renal patient under everolimus treatment: therapeutic drug monitoring and review of literature (Pathway Figure Optical Character Recognition, )
Study: PMC10308769
Link: https://pfocr.wikipathways.org/figures/PMC10308769__F1.html
